Prop1 (paired like homeodomain factor 1)
Mus musculus, DoRothEA, low-confidence levels D and E

Confidence scale: A (highest, curated) to E (lowest, predicted from motifs or co-expression)

Confidence E, positive mode of regulation (354):
2610028H24Rik, 4930558K02Rik, Aanat, Abca13, Abhd18, Abhd3, Abt1, Acad10, Acad12, Ackr4, Add3, Adgrv1, Adprm, Afg1l, Agbl5, Agfg2, Agr3, Agrp, Agt, Agtr1a, Agtr1b, Alb, Alkbh8, Amelx, Ankef1,
Ap2b1, Apod, Arhgap32, Atp10b, Atp11b, Atp13a3, Atp5f1a, Atp6v0d2, Atxn2l, Baz2b, Bclaf3, Btbd3, Btla, Ca1, Cables1, Calb1, Capns1, Ccdc198, Ccnl1, Cd320, Cdh19, Cdk15, Cdk19, Cds1, Ceacam1,
Ceacam10, Ceacam2, Cenpe, Cep135, Cep170, Cep70, Chn1, Chst11, Cilk1, Clasp1, Cltrn, Clvs2, Cngb3, Cntf, Cntn5, Col11a1, Col14a1, Commd6, Cplane1, Crem, Csgalnact1, Csnk1a1, Cxcl11, Cyp20a1, Dab1,
Dctn2, Ddx6, Dhrs2, Dhx32, Dicer1, Dld, Dlg1, Dmd, Dnah6, Dnhd1, Dock7, Drc3, Dse, Dtna, Dzip1, Ebag9, Efcab6, Eloc, Emsy, Eomes, Etf1, Evi2, Evi2a, Evi2b, Fam110b,
Fam135a, Fancd2, Fastkd3, Fbxo9, Fignl2, Fn1, Frmd6, Frmpd2, Gadl1, Galnt13, Gfm1, Gjc1, Glra2, Gmnc, Gpr176, Gulp1, Hace1, Hdac7, Heatr6, Hfe, Hmga1, Hmga1b, Hmgcr, Hoxd11, Ifna1,
Ifna11, Ifna12, Ifna13, Ifna14, Ifna15, Ifna16, Ifna2, Ifna4, Ifna5, Ifna6, Ifna7, Ifna9, Ifnab, Il15, Il22, Il22b, Il34, Immt, Inpp4b, Intu, Ipo5, Iqschfp, Irag1, Itga4, Itgb7,
Jakmip1, Jhy, Kank1, Kcnj14, Kctd3, Kctd4, Kif2a, Kmt2e, Lgals8, Lnpep, Loxhd1, Lpcat2, Lrfn5, Lrit3, Lrrc37a, Macroh2a1, Mageb16, Map3k7, Map4k4, Marchf9, Mars2, Mat2a, Mbd5, Meig1, Mettl24,
Mia, Mical2, Mmrn1, Moap1, Mob1a, Mthfd2l, Mtrr, Myb, Myl1, Myo9a, Myog, Myzap, Nbeal1, Nedd4l, Nek9, Ninl, Nle1, Nol6, Npc1, Olfml1, Or10ag2, Or10ag54, Or10ag55, Or10ag56, Or10ag57,
Or13a1, Or13ae2, Or13g1, Or2w3, Or2w3b, Or4a68, Or4a69, Or4a70, Or4a71, Or4a72, Or4a74, Or4a75, Or4a77, Or4a79, Or4a81, Or4c3, Or51f1, Or51f1d, Or51f1e, Or52r1, Or52r1b, Or52r1c, Or6b1, Or7d10, Or7d11,
Or7d9, Or8j3, Or8j3b, Or8j3c, Osbpl5, Ostc, Ostm1, Pacrg, Palmd, Parn, Parpbp, Pax9, Pbrm1, Pclo, Pcmtd1, Pde7a, Picalm, Piezo2, Pjvk, Plod2, Pmfbp1, Poglut3, Postn, Pou1f1, Pou4f1,
Pparg, Ppie, Ppp4r3a, Prkacb, Prkg1, Prox2, Pskh1, Psmg4, Ptcd3, Ptprk, Qpctl, Qser1, Rad51ap2, Ralgapa2, Rap1b, Rara, Rbbp9, Rbl2, Rbm17, Reck, Rftn1, Ripor3, Rit2, Rnf10, Rnf19a,
Rnf24, Rnls, Rps19bp1, Rps27a, Rs1, Samd9l, Sbds, Schip1, Scmh1, Scn3a, Scp2, Sec14l1, Senp7, Setdb2, Sh3yl1, Shisa5, Shox2, Slc17a2, Slc1a3, Slc46a3, Slc5a12, Slc71a2, Smarcad1, Smg6, Smim8,
Spast, Spata7, Spef2, Sptbn1, Sqor, St18, Stard3nl, Ston2, Sytl5, Tacc2, Taf7l, Taf7l2, Tafa2, Tas2r139, Tbc1d5, Tbr1, Tcf12, Tcf4, Tgfbr3, Tktl2, Tmc3, Tmem212, Tmprss11e, Tmprss15, Tnks,
Tpd52, Trim36, Trmt9b, Trmu, Ttc39b, Txnrd1, Tyw1, Unc5cl, Usp3, Uvrag, Vangl2, Vdac3, Vmn1r233, Vmn1r234, Vmn1r235, Vmn1r236, Vmn1r237, Vopp1, Vps13a, Wtap, Xpo1, Ykt6, Zfp219, Zfp541, Zfp78,
Zfr, Zmym5, Zng1, Zscan10
